DRAP1 (DR1 associated protein 1)
Homo sapiens, ChIP-Atlas target genes

Method: ChIP-seq peaks within 1 kb of the transcription start site, averaged over public experiments; at most 1,000 genes are listed

Genes ranked by mean peak score (1000):
AKR1C1 NPAS4 TUFT1 PITRM1 KIAA1191 INTS6 ELF3 MYL6 DGAT1 NDUFAF3 DALRD3 ZC3H7A EIF4A3 SEMA3G NXF1 SGK1 DCXR OAT CCNG1 DDIT4 HNRNPH1 SRSF6 ARL6IP1 PNP NUFIP2
FOXQ1 RPS6 FUS FAM117A ARL4D AKR1C2 HEXB ZSWIM3 ACOT8 BCLAF1 G3BP1 CRLS1 HMGA1 STARD9 PAF1 MTRF1L TUT1 SF3B1 WSB1 MAD2L1BP GTPBP2 SLC1A5 AHCY ENDOG STC2
C12orf57 NPM1 RPL9 LIAS NR4A1 RPL31 SLC2A1 KCTD5 FGA ATP1A1 PDLIM7 ID3 VAMP1 TMEM69 GPBP1L1 CITED2 VPS52 RPS18 CSRNP2 RPLP1 GADD45A DNAJC14 IMPA1 GLS POLR2B
NOA1 TRAF7 SOD1 RHOB RPL10A HEXIM1 TIMP3 SFT2D3 TESK1 JUN APOA2 NEU1 ZNFX1 TM4SF1 TCTA RHOA IFRD1 EIF1 SLC13A5 AZIN2 RPL22L1 PHYH GADD45B LGMN MRPS17
EIF2S2 TIMP2 EFNB1 CITED4 EXT1 SLC7A6OS PRMT7 UGDH RPL23A SLC19A2 PTMA ITPR1 CDK7 LMBR1L MEA1 KLHDC3 SDE2 NUP62 IL4I1 ATF5 RPL28 IER3 PIN4 TM7SF2 NUBP1
EIF4A1 SERPINA1 TPT1 IQSEC3 LRG1 RPL12 LRSAM1 POLDIP3 XKR7 RPS28 NDUFA7 HEATR5A BPGM SRSF3 ALAS1 KRT8 TCIM ICE2 CFB ZBTB4 POLR2A TAF5 PANK1 SIAH1 SDHC
NARF SAP18 ACSL3 PRR13 EPHA2 GM2A FMR1 TECR DNAJB1 STX5 TTI2 WBP2 GLG1 PFKFB3 PABPC1 ASL A2M RPL13A C12orf43 GLDC CSNK1G3 H2AX ZBTB37 JUNB GPX3
HNRNPA2B1 CBX3 SACK1D TAX1BP3 EMC6 DUSP6 MTHFD2 HSP90AB1 TK1 CA5A HSP90AA1 THBS1 DNAJA1 APTX KATNA1 TBC1D22A EPB41L5 EIF4G2 RPL24 UBE2S TIPARP ZNF703 TBPL1 LRP2BP ANKRD37
APOA1 JAG1 FTCD RPL3 ACAA1 RNF19B PCK1 ADM SLC16A1 SOX9 FAU ZIM2 PEG3 SNRPB S100P MCL1 PPIF FABP1 ACLY HSPA1B ASMTL RALY MLXIPL GTF2B WBP4
HOMER1 ELF1 KCNC3 ZNF764 IMPDH2 ZNF280C SLC3A2 H2BC15 H2AC15 CYCS TOP1 CYP20A1 SLC37A4 RPL37A DDIT3 CTH ANGPTL8 TSPYL2 PCNA RPS5 CCNL1 ALDOA MSX1 PLAG1 CHCHD7
NHERF1 NKX3-1 TMEM138 CYB561A3 KLF10 FOSL2 CDKN1A IER5 ZNF564 TUBA1B NABP1 ENO1 SRSF5 HLA-E RNF103 PPP1R15A RFX2 TMX4 BAG3 GDF15 SMOC1 ERN1 ENPP3 ID1 SAXO1
RRAGA TSNAXIP1 RANBP10 SCAF8 MAVS ING1 PIM2 SPRY4 GALE GAN SETD3 IDI1 CCNK RETSAT POLR3D RELB CCNYL1 HLA-A CLDN4 RPS3 MYLIP SLC13A3 ERGIC1 DLGAP4 CST3
DYNLL1 TMBIM6 NEDD9 TAF1D RASD1 BKGD SLC38A2 RPSA RFT1 GLRX APOH ZNF37A SFR1 B2M PLIN2 LAMTOR4 PA2G4 LDHA KLB PRDX2 WDCP TNFRSF10B SERTAD1 PBLD HNRNPH3
PPP1R2 XBP1 APOB IER5L ITIH3 MOGS OAZ1 FN1 PLK3 HNRNPC OSGIN1 RPL5 SRSF2 MFSD11 ZSWIM1 UGP2 ACER2 PHF5A ACO2 HYAL1 GNE ISG15 SRSF1 HSD17B12 SLC25A3
RPL23 PRDX1 SKP1 SELENOP NFKBIA ANPEP SHC1 CKS1B FGG EIF4H EEF1A1 LASP1 ATP1B1 ADI1 NCEH1 NOL11 MYH7B H1-2 GSS FBXL12 SMIM30 COX5B TXNDC16 GPR137C NPC1L1
LYZ HSPA1L HSPA1A VASN NET1 PARP11 PTCD3 POLR1A PHLDA1 PNRC1 PACSIN2 CTDSP2 BTG2 PIM3 NEDD4L MKNK2 BRPF3 UBN2 HSPA4 KRCC1 H3C4 H3-3B EGLN3 PLOD2 NOL7
MITD1 APOE TNRC6B ATP5MF-PTCD1 ATP5MF METTL16 RND1 ARHGAP18 LENG8 IL17RB CHDH HAAO FTL CLU RPL10 ATP5MC3 RPL37 NFYC BFAR USP53 MEX3C PCK2 NRL MTRNR2L2 TOMM70
LNP1 JPT1 PRMT1 RCC1 ISL2 RGS2 SOCS1 RPL7A MED22 UQCC5 ANP32E DTD2 PPP1CC SETD1B CTDSP1 CLK1 ERRFI1 SLC25A4 ECHS1 TMSB10 RXFP4 PIP4P1 CD74 RPS20 FASN
HNF1B MYO1E ZNF700 CNKSR3 NUDT4 RBM4B LAMP2 RIPK1 PAPOLG HNRNPU SNX5 MGME1 ARL15 EGR1 LDLR ZCWPW1 MEPCE BSG SCARB1 MAML1 RPL38 BCL2L13 TXNIP NDUFS1 EEF1B2
EIF3CL EIF3C SFPQ FZD5 RAB11FIP1 CRISPLD2 TFRC H2BC17 H2AC17 SP5 RTKN RPL41 UBB CTCF SHLD2 GLUD1 MOB3A IZUMO4 TBP PSMB1 RPL26 FTH1 DEPDC7 CARS2 H2BC8
H2AC8 NCOA3 FAM135A SERPINB9 TUSC2 GNAI3 RPL11 NDUFC1 NAA15 MAGED1 PRR12 CALM2 CDKL5 IFI6 GPHA2 BRD2 SELENBP1 ALB NOPCHAP1 AZGP1 H2AC19 H2AC18 APOL2 WDFY2 GDF5
CEP250 MNMIP1 SEC14L5 OSBPL9 SUGP1 MAU2 DDX5 KMT5A PNPLA2 NFKBIZ STX4 MVD AUNIP HMGCR RPS12 ERF PLK2 H2BC21 H2AC21 H2AC20 RPS15A MC1R RPL39 AMD1 RNF122
NT5C3A PTPN1 ZFP36L1 GNAS HIGD1A SQSTM1 SOX4 RABGGTB PPP1R3C F11 CSRP2 DHRS2 BAMBI CRELD1 AMZ2 GPX1 ALDOC ICAM1 APOC2 RPS24 GLUL CSKMT C11orf98 TMEM18 EHBP1
RPL18A ZNF512 ANGPTL4 TRIB1 ITCH C5orf15 CX3CL1 SRARP SLC35C1 NHSL1 IFI30 ETV4 DDX3X HTR5A HMGCS1 YWHAQ RNF41 NSMCE1 PPP1R21 MBIP KRT18 CEMIP2 PYROXD2 CFAP36 HDAC5
EAPP EHD1 STAT3 FAM13A DUS3L NR2F1 TMUB2 GATA2 BPIFB2 PPP2R5D LTA4H ITGA6 YBX1 MCU SOD2 RPS8 ZNF124 NDUFAF6 FILIP1L CCNE2 MFN1 NR3C2 CPEB2 LUC7L2 SULT6B1
CEBPZOS FZD9 H4C16 CEP20 FNDC3B CIRBP RPS3A PLPPR1 NR2F2 TUBB4B PKN2 PTMS PRRC2A TPD52L2 HSP90B1 ABCC5 SLC71A2 BTG1 APLP2 ARRDC3 SRF SERPINF1 MTO1 RSRP1 FDFT1
ID2 HES4 TJAP1 PCBP2 FAM76A TMEM126B DLG2 SCFD1 HNRNPA3 HAVCR1 HERPUD1 SRSF7 SERPINA3 ETS2 FLVCR1 TF STAT1 NBPF1 LGALS1 HES1 MIEF2 ZNF878 ZC3H12A SEC23A B9D1
ASF1A NUP188 DOLK GTF2A1 RPL8 PSMA6 MAFA VCPIP1 C8orf44-SGK3 PDIA3 ZFP36L2 RPL13 UROD PPP1R8 HECTD3 ABTB2 TXNDC11 NDUFAF1 HNMT GCLC MRPS9 ORC2 GRPEL1 PLIN3 H3C10
H2AZ1 CTNNB1 NQO1 PHF14 LOC728392 LSR TNFRSF10D DBI CEP68 C2orf76 RPL27 ALDH16A1 SMLR1 SOCS3 SPTSSA SINHCAF GLO1 ZBTB9 P4HA1 HNRNPAB PAFAH1B2 CEACAM1 HNRNPA1 CBX5 ZNF346
HILPDA RPL7 RDH10 KLF7 TNFSF9 TPI1 RADIL ZNF280A LMO7 CNP MSH3 DUSP1 DHFR RPL27A CCDC186 TOB2 TUFM SH2B1 F10 ZSWIM6 MOCS3 DPM1 MBNL2 WDR48 SCN11A
RPL19 NUAK2 NR0B2 FBL PSAP KATNIP GTF3C1 SLC39A5 CDC25B MOB4 MRPL35 NEIL2 ARMH3 ZNF440 NSMF DNAJC22 C3 SKIC2 NELFE TCP1 RCC1L MRPL18 PTP4A1 GMPS DDX19B
AARS1 TRA2A TMEM192 SIRT1 MTRNR2L8 WDR74 SPRY1 CASP10 HPS3 ACTR5 ZNF253 TTC39B RPS29 AK1 SP2 ATF3 UBR2 RPS19 NUP133 RBM3 MTRFR CDK5RAP1 MST1 CNTRL TIAL1
ZNF627 TINF2 MSMO1 IQCB1 EAF2 KIF11 BLCAP SLC24A1 LGALS3BP INTS14 RBM7 C11orf71 ASNS UQCRC2 H4C12 TRA2B LEO1 HNRNPUL1 SLC16A10 ARSB MRPL55 UHRF2 ACTR3 COA6 CAP1
TUBA4B TUBA4A NMD3 MRPS16 RPS11 AKR1B1 IFI27L1 DDX24 AGT FOS RIGI NUCLEOLIN GTPBP3 ERV3-1-ZNF117 ERV3-1 STIP1 ADIPOR2 SERPINE1 ZNF552 IL32 RPS15 TSC22D1 RPS7 GLRA1 G3BP2
ZNF865 RRAS KHDC4 RAB3A FAM53C CDIP1 CDC25C PHETA1 LPAR6 CYP46A1 SIRT4 ABT1 MDC1 DHRS3 NIPSNAP1 CTSC MORF4L2 HSPA5 EIF5 PDGFB SLC30A6 PNPLA3 CHD8 ALG8 TTR
KDM2A DNAJB4 ZCCHC10 POFUT1 PLAGL2 SERINC1 PKIB PCNP GRIPAP1 DIPK2A CBX4 TVP23C ZDHHC17 OIP5 NUSAP1 TRIM28 ERAP1 LFNG STAU1 DDX27 SPAG4 SERPINA6 APOM TXN PRADC1
JUND CCT7 VEGFA PCMTD2 LRATD2 MED17 CYP51A1 GEMIN2 SLFN5 N4BP2L2 S100A13 ZNF14 EPHX1 GABRE CDKN1B DUSP28 DHRS4 ANKMY1 GAPDH H2BC5 GTF2H5 PHAX SLC25A5 ATP5F1B H1-4
TATDN3 SLC35G2 SGCE PEG10 NSL1 ARL14EP TSGA10 C2orf15 APOC1 PKM TUBD1 TGFBI RPS6KB1 JPT2 ANAPC1 SLC30A1 ABCD4 RBBP6 UBAP1 NUDT2 NFE2L1 KIF24 HES6 TPRA1 TBCC
MCM2 BICRAL HSPA8 GRB7 PNRC2 ZNF442 STARD7 RPS4X LANCL1 CPS1 PDXP SIX4 DHODH SYCE3 C4B_2 C4B EZR PBRM1 GNL3 MXD1 DRAP1 CSE1L C11orf68 APMAP GPSM3
RPS26 STMN1 MTF2 ATP6V0C CETN3 SRP68 MT1X HERPUD2 INTS4 FAM43A CDK19 SCD ATP23 SDCBP MOB1A GOPC FRYL SS18L2 LEAP2 POR TMEM150A NAGK KPNA2 ZFAND5 TPP1
